CL14
Homo sapiens, Harmonizome dataset CCLE Cell Line Gene Expression Profiles

Human lung adenocarcinoma cell line. (BRENDA Tissue and Enzyme Source Ontology, BTO_0003344)

Set type: cell line
Association: gene-cell line associations by differential expression of gene across cell lines
Measurement: gene expression by microarray

High expression (320):
PREP, CAB39L, USH1C, LY6G6D, OSBP, IGF2-AS, STX3, ARID3A, ALDH18A1, RETREG1, CLIC5, RNF39, KRT38, SLC35F5, RGCC, PLAGL2, PARM1, UCA1, ARCN1, SH3BGRL2, SLC7A6, SLC2A8, ROCK2, PCSK7, MIEF2,
IFRD1, PTBP3, GIPC2, BTC, GPSM2, TSG101, FPR3, CDX2, GLCE, RNF43, PAQR8, VPS33B, MYL2, ZNF622, MYL3, HEPH, PF4, TMEM106B, RANBP10, CDH1, RAB5B, CYP2W1, EFCAB14, PPBP, SLC1A7,
IGSF22, SLC1A3, PAGE4, SP6, PIK3C2A, MLLT3, UNC13D, LRRC42, SUGT1P3, PRSS8, LY6G6C, EPS8L3, SLC5A9, ALPG, FUT4, ST14, TRIM31, PPP1R14D, ACE2, PLEKHG6, NAALAD2, SLC19A3, C1orf105, SLC2A3, RGS9,
CABP5, CDC34, PLA2G15, TMEM41B, SLC2A1, NAT2, CYP2B6, SKP2, POFUT3, TM9SF3, ME1, LY6G6E, CDHR5, C6orf132, G3BP2, SLC22A11, FOXN1, PARS2, SLC26A3, MYH14, EPHA1, IYD, RARS2, FOCAD, IFNGR1,
CDK8, TGOLN2, ALPI, SLC44A4, LCN15, DNAJC15, EREG, SEC24C, AKAP4, DRC12, PPM1H, ACVR1C, DDB1, CAMSAP3, TNMD, LNX2, CEACAM7, SLC6A4, OSBPL2, HNF1A, TMEM117, SATB2, ADRA2C, TMEM139, FGFRL1,
NATD1, CALCOCO1, CEACAM8, GUCA2A, CHID1, NHLRC3, SLC30A2, PNPLA1, MKRN1, LGR5, B3GNT3, CKMT2, MYO1A, MCUR1, CHKA, ABHD16A, WFDC12, FLII, CNOT11, VILL, FAM222B, SLC2A12, EIF4G2, PSORS1C2, MEP1A,
PRSS35, USP39, COG3, SLC46A1, RNF186, PLPP6, GBF1, SRPK1, TNNC1, SLC29A3, NUP98, FOLR1, IVNS1ABP, PRKAB1, MAB21L4, NEU1, DRG2, AXIN2, LRRC19, HOXA11, L3MBTL3, NFE2L3, TJP3, SH3GL2, DAZAP2,
C1orf87, LINC03040, APCDD1, CMAS, ABCC10, ATP8A1, RHOBTB2, STK24, PSG2, ABHD13, SPICE1, PGC, GUF1, CASP5, KNG1, SHROOM4, KRT9, IGFL2, LRRC1, MLEC, APOC3, IHH, TMEM176B, MAPKAPK5, ERP27,
SLC39A5, PRR15, SERPINA7, LSMEM1, RAB33B, SC5D, SELENOS, C15orf62, UBAC2-AS1, ATG16L1, RBP2, SEMA4G, MGST3, TPT1-AS1, RHOU, SMOC2, DIO3OS, ISX, MRS2, SPTAN1, SLC35D1, LARGE2, ASCL2, NKD1, KCNQ1,
UBAC2, CHPF, MTCH2, ABCC13, TMPRSS2, APBB2, DNAJC3-DT, PCNX3, GREB1L, UBOX5, SLC35D2, HOXA11-AS, CLCN5, HOXA10, SLCO2B1, DUSP18, MICAL2, EFL1, ACSL5, CMTM6, HIPK3, TMEM176A, DIP2C-AS1, GPRIN2, REN,
NEBL, SUSD1, COG6, AFTPH, NOX1, PTH1R, RALB, SAXO4, RGS22, ZNRF3, PPP2R1B, LTF, PKDCC, TCHH, TYRO3, SORT1, SLC41A3, DOK4, TM9SF2, KIAA1217, NDFIP2, FFAR4, CMTM4, WIF1, CNNM4,
TIMM10B, GDPD5, CRY2, ERP44, BORA, RETNLB, NDP, SNRNP200, TMEM185B, CD164, PPP1R2, GCOM1, CBY2, MERTK, PRORSD1P, USP12, TREML2, DRD1, KITLG, LOC285847, TM9SF4, MACROD1, EDN1, LINC00526, GPR15LG,
RAB11A, ATG2A, ATG5, PRMT7, KLC4, ADCY6, ATF7IP, CDX1, ATP6V1C2, TSPAN1, ZNF563, GZMB, MXD1, GPA33, WDR88, KRTAP3-3, ADNP, FOXA3, RAB5A, SLC30A6

Low expression (283):
NAA15, MDH1, OR2W1, CLN8, NEUROG3, PSORS1C3, ZNF512B, ZSCAN23, METTL22, ZNF250, LILRB1, SLC32A1, TNRC6A, PTPRO, VPS8, TIMM21, RBFA, NBN, TAF2, CCDC169, GARIN6, RTN4RL2, JADE1, ITGB1BP2, SLC66A2,
BOD1L2, ASAP1-IT1, C14orf39, MYT1L, TRAPPC8, VPS13B, PZP, ZNF407, ETFDH, ZDHHC22, NAP1L2, SLC25A30, ERICH1, UQCRB, OR10H3, TERF1, ERBB4, NEK1, HAUS1, HHIPL2, MRPL15, C18ORF21, IER3IP1, NTAN1, CCDC18,
PEX5L-AS2, KRT77, MTERF3, TMEM107, OR2B2, PHF20L1, C8orf76, TMEM165, TXNL4A, RPAP2, GFER, SRD5A3, ARK2N, RAPGEF2, GPAA1, CENPS, ATP5F1A, NDUFB10, PHOX2B, MED11, SPART-AS1, C18orf54, IFT38, FAM238C, ZNF500,
LRCH3, ITPK1-AS1, GABRG2, ELOC, EPHA7, ZNF707, MSTN, RAD21, EFNB3, SCLT1, TPGS2, NSMAF, FBXO25, ZNF397, CEP128, FBXO40, GPR75, ADHFE1, PIAS2, PEX5L, HIC1, S1PR5, TMEM270, ELF2, SNORA74A,
WDR81, DOK6, LOC100126784, NIN, PCBP3, RNASE11, PGLYRP3, NAA38, HDHD2, OR11A1, TXNL1, ZNF7, CSPP1, AASDH, ZNF639, SYT4, USP48, DSPP, IPCEF1, S100PBP, SMG1, LOC340357, TMEM229B, C2orf80, TBC1D31,
RBBP8, GNPTG, LUC7L, IDO2, USP16, OTUD6B, ATP2B2, POU1F1, CRYGB, USP13, GNG8, CDH12, FABP7, ARMC1, LINC00051, CACNG7, NDUFB9, KNOP1, CRYZL1, DUT, NKAIN3, COQ2, RAP1GDS1, NDUFAF6, AHI1-DT,
ZNF252P, GIT2, EXOSC9, EYS, TRAV8-3, LOC100652911, POPDC2, TNN, SPACA9, RTTN, SS18, FMN2, L3HYPDH, CXXC1, ENY2, C8orf33, GPR50, LOC284578, FREY1, ATP4B, MTCL1, FKBP3, MMP10, ZNF236, SMCO3,
NARS1, TET2, PKDREJ, INHBA, METTL3, ZNF618, KLRC4, TIMM22, GK2, CENPM, ZC3H7A, KRT35, UBE2V2, DCSTAMP, GON7, MICOS10, ELP2, ZNF674, ZBTB40, NSMCE2, MRPS28, SHFL, DMGDH, DIO1, SAP30,
MAPT-AS1, AFG2A, ERCC4, HECTD1, OR7C2, IFNA8, TSR3, ZNF135, FLYWCH2, FRMD6-AS1, MTDH, LRRN4CL, LOC400548, ZNF334, ZNF32-AS3, AP4S1, PPM1L, OR5P3, NMUR2, ARHGAP10, OPTC, TMEM100, UBE2W, ACTL6B, TYMS,
HPF1, ATAD2, CBLN2, DYRK1A, GATB, DONSON, TGS1, THOC1, METTL4, CCL19, ADAD1, TIFA, DCUN1D4, PATE2, LAT, SLC25A17, TREX2, SGIP1, SGSM2, GYS2, HAPSTR1, PCDHGB5, NUDT6, SMAD2, SRRM2,
TXNDC15, DNAH8, MOSMO, DZANK1, ATP5PO, MRPL39, HCFC1R1, PCNT, PECAM1, NCAM2, KIAA0586, GRIA4, TSLIG1, LINC00242, MIS12, LOC286370, RAD21-AS1, VPS54, POLR2K, RAI1, MAB21L2, SYNC, LMO1, AP1S2, NPPC,
COPS4, MAP1A, NMRAL1, TRAV12-3, APEX1, MRPL32, DNAAF11, CXCL13
